# Gluconeogenesis

Organism: Homo sapiens
Source: PathWhiz, Enrichment Map gene sets

Genes (20):
ALDOB, BPGM, ENO1, FBP1, G6PC1, GALM, GAPDH, GPI, HK1, MDH2, MPC1, PANK3, PC, PCK1, PGAM1, PGAM2, PGM1, SLC25A11, SLC2A2, TPI1

Identifier: PW088242
